Organism: Homo sapiens
Source: Rat Genome Database disease ontology annotations
Evidence codes: IAGP association of genotype and phenotype

Genes annotated directly (4):
- HUWE1 (HECT, UBA and WWE domain containing E3 ubiquitin protein ligase 1): IAGP from ClinVar PMID:25741868
- OTUD7A (OTU deubiquitinase 7A): IAGP from ClinVar PMID:25741868
- SCN2A (sodium voltage-gated channel alpha subunit 2): IAGP from ClinVar PMID:25741868
- SRCAP (Snf2 related CREBBP activator protein): IAGP from ClinVar PMID:25741868

Further genes annotated to more specific terms (38):
ACSL4 AFF2 ARHGEF6 ARX BRWD3 CLCN4 DLG3 FGD1 FRMPD4 FTSJ1 GDI1 IL1RAPL1 IQSEC2 KIF4A KLHL15 MECP2 MID2 NEXMIF OGT PAK3 PTCHD1 RAB39B RLIM RPS6KA3 SLITRK2
SMARCA1 SMC1A SPTA1 SRPK3 STEEP1 SYN1 SYP TSPAN7 USP27X USP9X ZDHHC15 ZNF711 ZNF81

Disease: non-syndromic intellectual disability
An intellectual disability that is characterized by the absence of associated medical and behavioral signs and symptoms.
Identifier: DOID:0050889
Parent terms: is a intellectual disability
Child terms with annotated genes: non-syndromic X-linked intellectual disability (39)
